GO term: axonemal microtubule
Species: Homo sapiens
Database: Gene Ontology annotations
Description: A microtubule in the axoneme of a eukaryotic cilium or flagellum; an axoneme contains nine modified doublet microtubules, which may or may not surround a pair of single microtubules.
Identifier: GO:0005879
Parent terms: is a cytoplasmic microtubule; part of axoneme
Child terms with annotated genes: A axonemal microtubule (45)
Aspect: cellular component
Evidence codes: IBA biological aspect of ancestor; IDA direct assay; IEA electronic annotation; ISS sequence or structural similarity

Genes annotated directly (42):
- CFAP210 (cilia and flagella associated protein 210): is active in, IBA | located in, IDA PMID:36191189; ISS
- CFAP77 (cilia and flagella associated protein 77): located in, IDA PMID:36191189
- CIMIP2B (ciliary microtubule inner protein 2B): located in, IDA PMID:36191189; ISS
- SPAG8 (sperm associated antigen 8): is active in, IBA | located in, IDA PMID:36191189; ISS
- CFAP141 (cilia and flagella associated protein 141): located in, IDA PMID:36191189; ISS
- CFAP144 (cilia and flagella associated protein 144): located in, IDA PMID:36191189
- CFAP52 (cilia and flagella associated protein 52): located in, IDA PMID:36191189; ISS
- TEKT3 (tektin 3): located in, IDA PMID:36191189; ISS
- TEKT2 (tektin 2): located in, IDA PMID:36191189; ISS
- CIMIP2C (ciliary microtubule inner protein 2C): located in, IDA PMID:36191189
- CFAP20 (cilia and flagella associated protein 20): is active in, IBA | located in, IDA PMID:36191189; ISS
- TUBA1A (tubulin alpha 1a): located in, IDA PMID:36191189
- CEP162 (centrosomal protein 162): is active in, IBA | located in, IDA PMID:23644468
- ARL6 (ARF like GTPase 6): located in, ISS
- TUBB4B (tubulin beta 4B class IVb): located in, IDA PMID:36191189
- TEKT4 (tektin 4): located in, IDA PMID:36191189; ISS
- CFAP95 (cilia and flagella associated protein 95): located in, IDA (part of respiratory tract epithelial cell) PMID:36191189; ISS
- RIBC2 (RIB43A domain with coiled-coils 2): located in, IDA PMID:36191189; ISS
- IFT70B (intraflagellar transport 70B): is active in, IBA
- SAXO2 (stabilizer of axonemal microtubules 2): is active in, IBA
- PIERCE1 (piercer of microtubule wall 1): located in, IDA PMID:36191189; IEA; ISS
- CFAP161 (cilia and flagella associated protein 161): located in, IDA PMID:36191189; ISS
- EFHC2 (EF-hand domain containing 2): is active in, IBA | located in, IDA PMID:36191189; ISS; IEA
- NME7 (NME/NM23 family member 7): is active in, IBA | located in, IDA PMID:36191189; IDA PMID:37258679; ISS; IEA
- CFAP107 (cilia and flagella associated protein 107): is active in, IBA | located in, IDA PMID:36191189; ISS
- CFAP45 (cilia and flagella associated protein 45): located in, IDA PMID:36191189; ISS
- TEKTIP1 (tektin bundle interacting protein 1): located in, ISS
- ENKUR (enkurin, TRPC channel interacting protein): is active in, IBA | located in, IDA PMID:36191189; ISS
- CFAP126 (cilia and flagella associated protein 126): located in, IDA PMID:36191189; ISS
- KIF9 (kinesin family member 9): located in, IEA
- EFHB (EF-hand domain family member B): is active in, IBA | located in, IDA PMID:36191189; ISS; IEA
- EFHC1 (EF-hand domain containing 1): is active in, IBA | located in, IDA PMID:36191189; ISS; IEA
- SPACA9 (sperm acrosome associated 9): located in, IDA PMID:36191189
- TEKT1 (tektin 1): located in, IDA PMID:36191189; ISS
- MNS1 (meiosis specific nuclear structural 1): located in, IDA PMID:36191189; ISS
- SAXO1 (stabilizer of axonemal microtubules 1): is active in, IBA | located in, IDA PMID:25673876
- CFAP53 (cilia and flagella associated protein 53): located in, IDA PMID:36191189; ISS
- ARFGEF2 (ARF guanine nucleotide exchange factor 2): located in, ISS; IEA
- PACRG (parkin coregulated): located in, IDA PMID:36191189; ISS
- PIERCE2 (piercer of microtubule wall 2): located in, IDA PMID:36191189; IEA; ISS
- CFAP276 (cilia and flagella associated protein 276): located in, IDA PMID:36191189; ISS
- IFT70A (intraflagellar transport 70A): is active in, IBA

Further genes annotated to more specific terms (15):
SPMIP11, SAXO4, CFAP90, CFAP68, SPMIP10, CIMIP2A, EFCAB6, SPMIP9, DUSP21, SPMIP8, RIBC1, SPMIP6, TEKTL1, TEKT5, CFAP206
